Gene set: Obstructive chronic bronchitis
Species: Homo sapiens
Database: Enrichr library PheWeb 2019
Set type: genes mapped to variants associated with a trait
Resource: http://pheweb.sph.umich.edu/

Genes (23):
- FGF12 (fibroblast growth factor 12)
- GPCPD1 (glycerophosphocholine phosphodiesterase 1)
- ADGRL4 (adhesion G protein-coupled receptor L4)
- RIPOR2 (RHO family interacting cell polarization regulator 2)
- AC108868.1
- GCLC (glutamate-cysteine ligase catalytic subunit)
- AC007461.1
- GLUD2 (glutamate dehydrogenase 2)
- PTPRA (protein tyrosine phosphatase receptor type A)
- ATP2B2 (ATPase plasma membrane Ca2+ transporting 2)
- MAML2 (mastermind like transcriptional coactivator 2)
- FAR2 (fatty acyl-CoA reductase 2)
- S100A7A (S100 calcium binding protein A7A)
- GRIN3A (glutamate ionotropic receptor NMDA type subunit 3A)
- EMILIN2 (elastin microfibril interfacer 2)
- MCHR1 (melanin concentrating hormone receptor 1)
- HTR1F (5-hydroxytryptamine receptor 1F)
- BARX2 (BARX homeobox 2)
- NELL1 (neural EGFL like 1)
- FAM27E2 (family with sequence similarity 27 member E2)
- EDEM1 (ER degradation enhancing alpha-mannosidase like protein 1)
- POC5 (POC5 centriolar protein)
- TTC34 (tetratricopeptide repeat domain 34)
